KLF13 (KLF transcription factor 13)
Homo sapiens, ChEA3 tissue library, lung

Content: genes co-expressed with the factor in samples of this tissue

Co-expressed genes (300):
PLXND1, TNS1, WWC3, SYNPO, MGAT3, TGFBR2, SKI, ZBTB4, CACNA2D2, FZD4, EDEM1, TNS2, AXIN2, EPAS1, ARHGAP31, CGNL1, NPNT, SAP30L, PRX, PTPN21, SNX1, MTARC2, CLIC5, PLXNA2, NEBL,
PDZD2, PTPRM, NPR1, TACC1, ARRB1, LIMD1, CTDSP2, UBL3, ABCA3, AQP1, CBX7, TBC1D2B, CYBRD1, RPS6KA2, RAB11FIP1, SLC39A8, IQSEC1, LTBP4, PTPRB, ACE, CCDC85A, GPD1L, SELENOP, CD93, SFTPA2,
TIMP3, SORT1, FBXW4, WWC2, SPRING1, TNXB, DOCK4, KLF9, ADARB1, SUSD2, NOTCH1, CDH5, ERG, HSPA12B, ARAP1, CAMKK2, C14orf132, DOCK9, AOC3, LMTK1, SPARCL1, SH3D19, DENND3, SCN4B, ANOS1,
NKD1, EMP2, DAB2IP, PHF2, FOXO4, SLC34A2, LAMP3, ARHGEF2, DAAM2, TPPP, LIMCH1, CLDN18, AQP4, SNX30, LGI3, EFCC1, CABLES1, VASH1, ABI3BP, RAPGEF1, SLIT3, HLF, ROBO4, CASKIN2, ACVRL1,
ELAPOR2, RBMS2, KIAA0408, SFTPA1, MAMDC2, UNC13B, RHOBTB2, ADH1B, LMO7, PAFAH1B1, QKI, KHNYN, KCTD12, NOTCH4, NOP53, KANK2, EDNRB, ABHD2, PAPSS2, CLEC14A, C1orf115, HEG1, TBC1D9, ARHGEF11, PRELP,
GIMAP8, VIPR1, HDAC7, HEYL, ADD1, EPB41L5, KCNK3, ABCA8, MMRN2, THRA, ARAP3, A2M, FHL5, AFF1, COL6A6, N4BP1, FGD5, SEMA3G, ADGRF5, ATXN1L, BCL2L2, DLC1, ECM2, IL6R, FHDC1,
SLC1A1, WDTC1, IGSF10, DUOX1, MEF2A, MARF1, ACSS1, STAT6, SHROOM4, IL1R1, ABLIM1, PLA2G4F, ZMYND11, C1QTNF7, TMEM164, TMEM63B, RASSF2, MMP28, DOCK6, GRK5, IGIP, PFKFB2, FMO2, DRAM1, SPOCK2,
HIP1, ABR, MYH10, ADCY7, PIK3C2B, RNF145, DNAAF9, PRKCE, HSD17B4, ATOH8, CYYR1, GRIA1, CMKLR1, NBEAL2, EIF4EBP2, CHRDL1, DHCR24, MLLT6, SFTPD, CD34, TLE5, PPP2CB, SNX33, FBXW2, C3,
SHANK3, TBX4, ZMIZ1, HYAL1, GAB2, COL4A3, AHCYL2, MTMR10, SIK2, SORBS3, RASIP1, ITGA8, NDNF, MEGF9, HECW2, KIF13B, ANKS1A, CTSO, VWF, TLNRD1, RTKN2, RGL1, TMT1A, MYRF, VEGFD,
WBP1L, LRIG1, SUSD6, CALCOCO1, ANKRD29, NXPH3, C1orf116, GPRIN2, PCDH12, SORBS1, LMCD1, SCN7A, SLC5A9, RHOB, DDX17, TLE2, CRY2, NDST1, CRTAC1, PRKCZ, MID1IP1, RASL12, C1RL, ARHGEF15, MYO15B,
SFTPC, NDFIP1, RAI2, AHNAK, CASZ1, FIBIN, SECISBP2L, TMEM125, GPR17, LAMB2, PPP2R5A, ULK2, COL6A5, ARHGEF17, GAS7, MEGF6, C1orf21, LRP1, SPON1, UBP1, ZBTB40, ADAMTS8, NBL1, SASH1, TSPAN13,
CIRBP, MAP3K6, FRY, GNAQ, ACADL, MATN3, MYO1C, ENTREP1, UPK3B, AGER, TEK, FLRT3, SAMHD1, ADAMTS7P3, CTSZ, SLC15A2, MKNK2, ADAMTSL2, MINK1, H6PD, LRRK2, TSPAN12, STAT3, SFTA3, SLCO2A1
